Transcription factor: Ctcf (CCCTC-binding factor)
Species: Mus musculus
Database: TFLink, small-scale evidence

Targets (7):
- Mgat5b (mannoside acetylglucosaminyltransferase 5, isoenzyme B): chromatin immunoprecipitation assay, inferred by curator [GTRD, TRRUST]; PMID 21771782, 29087512, 27924024
- Atxn7 (ataxin 7): chromatin immunoprecipitation assay, inferred by curator [GTRD, TRRUST]; PMID 21689595, 29087512, 27924024
- Igf2 (insulin-like growth factor 2): chromatin immunoprecipitation assay, inferred by curator [GTRD, TRRUST]; PMID 29087512, 20966046, 27924024
- Celsr3 (cadherin, EGF LAG seven-pass G-type receptor 3): chromatin immunoprecipitation assay, inferred by curator [GTRD, TRRUST]; PMID 25113559, 29087512, 27924024
- Irak2 (interleukin-1 receptor-associated kinase 2): chromatin immunoprecipitation assay, inferred by curator [GTRD, TRRUST]; PMID 29087512, 15670593, 27924024
- Pax6 (paired box 6): chromatin immunoprecipitation assay, inferred by curator [GTRD, TRRUST]; PMID 15096508, 27924024, 17122106, 21695148, 24806748, 29087512
- Csf2 (colony stimulating factor 2 (granulocyte-macrophage)): inferred by curator [TRRUST]; PMID 19158269, 29087512
